# Peroxisomal lipid metabolism

Organism: Homo sapiens
Source: Harmonizome dataset Reactome Pathways 2014
Set type: pathway

Genes (21):
- AMACR (alpha-methylacyl-CoA racemase)
- ACOX3 (acyl-CoA oxidase 3, pristanoyl)
- FAR1 (fatty acyl-CoA reductase 1)
- SCP2 (sterol carrier protein 2)
- GNPAT (glyceronephosphate O-acyltransferase)
- PHYH (phytanoyl-CoA 2-hydroxylase)
- CROT (carnitine O-octanoyltransferase)
- FAR2 (fatty acyl-CoA reductase 2)
- ACAA1 (acetyl-CoA acyltransferase 1)
- HSD17B4 (hydroxysteroid 17-beta dehydrogenase 4)
- ABCD1 (ATP binding cassette subfamily D member 1)
- AGPS (alkylglycerone phosphate synthase)
- MLYCD (malonyl-CoA decarboxylase)
- SLC27A2 (solute carrier family 27 member 2)
- CRAT (carnitine O-acetyltransferase)
- ACOT8 (acyl-CoA thioesterase 8)
- IDH1 (isocitrate dehydrogenase (NADP(+)) 1)
- SLC25A17 (solute carrier family 25 member 17)
- HACL1 (2-hydroxyacyl-CoA lyase 1)
- ACOX2 (acyl-CoA oxidase 2)
- ACOX1 (acyl-CoA oxidase 1)

Link: http://www.reactome.org/PathwayBrowser/#/R-HSA-390918
